Set: BRAIN VOLUME IN INFANTS (GREY MATTER)
Species: Homo sapiens
Database: Enrichr library GWAS Catalog 2025
Set type: genes mapped to variants associated with a trait
Resource: https://www.ebi.ac.uk/gwas

Genes (12):
CAAP1, CACNB2, CNDP1, CTH, IGFBP7, MPLKIP, OPA1, SEC14L5, SLC35F4, TOX3, VPS35L, ZMAT4
